# 3'-5' DNA helicase activity

Organism: Pseudomonas aeruginosa PAO1
Source: Gene Ontology annotations
Aspect: molecular function
Evidence codes: IBA biological aspect of ancestor; IEA electronic annotation

Unwinding a DNA helix in the direction 5' to 3', driven by ATP hydrolysis.

Genes annotated directly (3):
- recG (ATP-dependent DNA helicase RecG): enables, IEA
- PA1372 (hypothetical protein): enables, IBA
- PA1405 (helicase): enables, IBA

Genes annotated directly: enables, IEA; IBA (5):
priA recB recQ rep uvrD

Identifier: GO:0043138
Synonyms: 3' to 5' DNA helicase activity; ATP-dependent 3' to 5' DNA helicase activity; ATP-dependent 3'-5' DNA helicase activity
Parent terms: is a DNA helicase activity
